Organism: Homo sapiens
Source: DGIdb

Targets (5):
- AR (androgen receptor): DTC
- HPGD (15-hydroxyprostaglandin dehydrogenase): DTC
- NFE2L2 (NFE2 like bZIP transcription factor 2): DTC
- RXRA (retinoid X receptor alpha): DTC
- TARDBP (TAR DNA binding protein): DTC

Compound: CLOROPHENE
